Organism: Homo sapiens
Source: Human Phenotype Ontology gene annotations

Genes with this phenotype in their diseases (16):
- LRIF1 (ligand dependent nuclear receptor interacting factor 1): facioscapulohumeral muscular dystrophy 3, digenic (OMIM:619477)
- SLCO1B1 (solute carrier organic anion transporter family member 1B1): Hereditary Hyperbilirubinemia (OMIM:237450)
- DNMT3B (DNA methyltransferase 3 beta): facioscapulohumeral muscular dystrophy 4 (OMIM:619478)
- GJB3 (gap junction protein beta 3): autosomal recessive nonsyndromic hearing loss 1A (OMIM:220290)
- TYMS (thymidylate synthetase): digenic dyskeratosis congenita (OMIM:620040)
- GJB6 (gap junction protein beta 6): autosomal recessive nonsyndromic hearing loss 1A (OMIM:220290)
- GJB2 (gap junction protein beta 2): autosomal recessive nonsyndromic hearing loss 1A (OMIM:220290)
- CLCNKA (chloride voltage-gated channel Ka): Bartter disease type 4B (OMIM:613090)
- SMCHD1 (structural maintenance of chromosomes flexible hinge domain containing 1): facioscapulohumeral muscular dystrophy 2 (OMIM:158901)
- SLCO1B3 (solute carrier organic anion transporter family member 1B3): Hereditary Hyperbilirubinemia (OMIM:237450)
- DYNC2H1 (dynein cytoplasmic 2 heavy chain 1): asphyxiating thoracic dystrophy 3 (OMIM:613091)
- ADH5 (alcohol dehydrogenase 5 (class III), chi polypeptide): AMED syndrome, digenic (OMIM:619151)
- CLCNKB (chloride voltage-gated channel Kb): Bartter disease type 4B (OMIM:613090)
- GDF3 (growth differentiation factor 3): microphthalmia, isolated, with coloboma 6 (OMIM:613703)
- GDF6 (growth differentiation factor 6): microphthalmia, isolated, with coloboma 6 (OMIM:613703)
- NEK1 (NIMA related kinase 1): short-rib thoracic dysplasia 6 with or without polydactyly (OMIM:263520)

Phenotype: Digenic inheritance
A type of multifactorial inheritance governed by the simultaneous action of two gene loci.
Identifier: HP:0010984
Parent terms: is a Non-Mendelian inheritance
